# MYC K562 HG19 (part 1 of 2)

Organism: Homo sapiens
Source: ChEA3, ENCODE ChIP-seq library
Content: genes bound by the factor in one ENCODE ChIP-seq experiment

Putative targets (6239):
AAAS, AAGAB, AAMP, AARS1, AARS2, AASDH, AASDHPPT, AATF, ABAT, ABCA1, ABCA11P, ABCA15P, ABCA17P, ABCA2, ABCA3, ABCA7, ABCB10, ABCB6, ABCB7, ABCB8, ABCC10, ABCC4, ABCC5, ABCD3, ABCD4,
ABCE1, ABCF2, ABCF3, ABCG4, ABHD1, ABHD10, ABHD11, ABHD14B, ABHD17A, ABHD17B, ABHD2, ABHD3, ABHD4, ABHD5, ABHD8, ABITRAM, ABLIM3, ABR, ABRAXAS2, ABT1, ACAA2, ACAD10, ACAD11, ACAD8, ACAD9,
ACADM, ACADSB, ACADVL, ACAP3, ACBD3, ACBD5, ACBD6, ACBD7, ACCS, ACER2, ACER3, ACLY, ACO2, ACOT13, ACOT7, ACOX1, ACOX3, ACP1, ACP2, ACP6, ACSF3, ACSM3, ACTG1, ACTL6B, ACTL8,
ACTN2, ACTN4, ACTR2, ACTR3B, ACTR3C, ACTR5, ACTR6, ACY1, ACY3, ADA, ADAM15, ADAM17, ADAMTS14, ADAMTS3, ADAMTS4, ADAMTSL5, ADAP1, ADAR, ADARB1, ADAT2, ADAT3, ADCK1, ADD1, ADD2, ADGRA2,
ADH5, ADI1, ADIPOR1, ADIPOR2, ADK, ADNP, ADNP2, ADPGK, ADPRS, ADRB2, ADSL, ADSS1, ADSS2, AEBP2, AEN, AFF1, AFG1L, AFG2A, AFG2B, AFG3L2, AFMID, AGGF1, AGL, AGO2, AGO3,
AGPAT1, AGPAT3, AGPAT5, AGPS, AHCTF1, AHCYL1, AHCYL2, AHI1, AHI1-DT, AHRR, AHSA1, AHSA2P, AIDA, AIFM1, AIG1, AIMP1, AIMP2, AIP, AK1, AK2, AK4, AK9, AKAP1, AKAP10, AKAP11,
AKAP17A, AKAP7, AKAP8L, AKAP9, AKIP1, AKIRIN1, AKIRIN2, AKR1A1, AKT1S1, AKT2, AKTIP, ALAD, ALAS1, ALCAM, ALDH18A1, ALDH1A2, ALDH1B1, ALDH4A1, ALDOA, ALDOC, ALG1, ALG11, ALG12, ALG13, ALG14,
ALG2, ALG3, ALG5, ALG6, ALG8, ALG9, ALKBH1, ALKBH2, ALKBH3, ALKBH4, ALKBH8, ALOX5, ALOXE3, ALPK1, ALYREF, AMACR, AMDHD2, AMER1, AMFR, AMMECR1L, AMN1, AMOTL1, AMPD2, AMZ2, AMZ2P1,
ANAPC1, ANAPC10, ANAPC11, ANAPC13, ANAPC16, ANAPC4, ANAPC5, ANAPC7, ANGEL1, ANGEL2, ANK2, ANKEF1, ANKIB1, ANKMY2, ANKRA2, ANKRD10, ANKRD11, ANKRD12, ANKRD13C, ANKRD13C-DT, ANKRD16, ANKRD17, ANKRD18DP, ANKRD2, ANKRD28,
ANKRD31, ANKRD34A, ANKRD36, ANKRD37, ANKRD40, ANKRD45, ANKRD46, ANKRD54, ANKRD63, ANKS3, ANKS6, ANLN, ANO10, ANO8, ANO9, ANP32A, ANP32B, ANP32E, ANTKMT, ANTXR1, ANXA5, ANXA6, AP1AR, AP1B1, AP1G1,
AP1M1, AP1S1, AP1S3, AP2A2, AP2B1, AP2M1, AP3B1, AP3D1, AP3M1, AP3S1, AP4B1, AP4M1, AP5M1, APBA3, APBB2, APBB3, APEH, APEX1, API5, APIP, APLNR, APLP1, APOBEC3C, APOC1, APOL1,
APOM, APOO, APOOL, APPL1, APRT, AQP10, AQP11, AQP8, AQR, ARB2A, ARC, ARCN1, AREL1, ARF1, ARF4, ARF6, ARFGAP1, ARFGEF2, ARFIP1, ARFRP1, ARG2, ARHGAP1, ARHGAP11A, ARHGAP15, ARHGAP18,
ARHGAP22, ARHGAP33, ARHGAP44, ARHGAP45, ARHGAP5-AS1, ARHGDIA, ARHGEF18, ARHGEF2, ARHGEF26-AS1, ARHGEF40, ARID1A, ARID1B, ARL1, ARL13B, ARL2, ARL2-SNX15, ARL2BP, ARL3, ARL4A, ARL4D, ARL5A, ARL6, ARL6IP6, ARL8A, ARL8B,
ARMC1, ARMC10, ARMC2, ARMC5, ARMC6, ARMC7, ARMCX3, ARMCX5-GPRASP2, ARMCX6, ARNT, ARPC1A, ARPC1B, ARPC2, ARPC5L, ARRDC2, ARRDC4, ARSK, ARV1, ARVCF, ASAH2B, ASAP1, ASB1, ASB13, ASB8, ASCC2,
ASCC3, ASF1A, ASH2L, ASIC4, ASNS, ASNSD1, ASPH, ASPNAT, ASPSCR1, ASTE1, ASXL1, ATAD1, ATAD2, ATAD3A, ATAD3B, ATF1, ATF2, ATF4, ATF5, ATF6, ATF6B, ATF7IP, ATF7IP2, ATG10, ATG12,
ATG13, ATG16L1, ATG4B, ATG4C, ATG5, ATG9A, ATIC, ATL3, ATM, ATN1, ATP10D, ATP13A1, ATP13A2, ATP1A1-AS1, ATP1B3, ATP23, ATP5F1B, ATP5F1D, ATP5F1E, ATP5MC1, ATP5MC2, ATP5ME, ATP5MF, ATP5MF-PTCD1, ATP5MK,
ATP5PB, ATP5PD, ATP5PO, ATP6AP1, ATP6V0A2, ATP6V0B, ATP6V0D1, ATP6V0E1, ATP6V0E2, ATP6V1A, ATP6V1C1, ATP6V1D, ATP6V1E1, ATP6V1G2, ATP6V1H, ATP7A, ATPAF1, ATPAF2, ATPSCKMT, ATR, ATRIP, ATRN, ATXN2, ATXN2L, ATXN7L2,
AUH, AUP1, AURKA, AURKAIP1, AURKC, AVEN, AVL9, AXIN1, AZI2, B2M, B3GALNT2, B3GALT2, B3GALT4, B3GALT6, B3GAT3, B3GNT9, B4GALT1, B4GALT2, B4GALT3, B4GALT4, B4GALT5, BABAM2, BAG2, BAG4, BAG5,
BAGE, BAGE2, BAGE3, BAGE4, BAGE5, BAHD1, BAIAP2, BAIAP2L1, BAK1, BANF1, BANP, BAP1, BATF, BATF2, BATF3, BAZ1A, BAZ1B, BBS1, BBS10, BBS4, BBS7, BBX, BCAP29, BCAS2, BCAS3,
BCAS4, BCAT1, BCAT2, BCCIP, BCDIN3D, BCKDHA, BCKDK, BCL2L11, BCL2L13, BCL2L2, BCL2L2-PABPN1, BCL7A, BCL7C, BCL9L, BCLAF1, BCOR, BCR, BCRP2, BCRP3, BCS1L, BDH2, BDNF-AS, BECN1, BEND3, BEND6,
BEST1, BEX2, BEX4, BFAR, BHLHE40, BIN1, BIN3, BIRC3, BIRC5, BIRC6, BLCAP, BLOC1S1, BLOC1S3, BLOC1S5, BLOC1S5-TXNDC5, BLOC1S6, BLZF1, BMI1, BMP1, BMS1, BMS1P4, BNIP1, BNIP3, BOLA3, BOLA3-DT,
BOP1, BORA, BPHL, BPNT1, BRAP, BRCA2, BRD3, BRD3OS, BRD7, BRD8, BRD9, BRF2, BRIX1, BRK1, BRMS1, BRMS1L, BROX, BRPF1, BRWD1, BRWD1-AS2, BSN, BSN-DT, BTAF1, BTBD1, BTBD2,
BTBD3, BTD, BTF3, BTF3L4, BTK, BTRC, BUB1B, BUB3, BUD13, BUD23, BUD31, BYSL, BZW1, BZW2, C1D, C1GALT1, C1QBP, C1QL1, C1QL4, C1RL, C1S, C2CD2, C3AR1, CA1, CA5BP1,
CAB39, CABIN1, CACYBP, CAD, CADPS2, CAGE1, CAHM, CALB1, CALB2, CALM2, CALR3, CALU, CAMK1, CAMK2G, CAMK2N1, CAMKMT, CAMLG, CAMTA2, CAND1, CAND2, CANX, CAPN1, CAPN10, CAPN7, CAPRIN1,
CAPZA1, CAPZA2, CARD10, CARD9, CARF, CARHSP1, CARMIL3, CARS1, CARS2, CASC3, CASK, CASKIN1, CASP7, CASP8, CASS4, CASTOR1, CASTOR3P, CAT, CATSPER4, CATSPERD, CATSPERG, CAV1, CBFA2T3, CBL, CBLB,
CBLC, CBLL1, CBR1, CBX2, CBX3, CBX5, CCAR1, CCAR2, CCDC102B, CCDC107, CCDC116, CCDC12, CCDC121, CCDC124, CCDC126, CCDC13, CCDC136, CCDC137, CCDC138, CCDC142, CCDC15, CCDC150, CCDC152, CCDC157, CCDC159,
CCDC163, CCDC167, CCDC169, CCDC169-SOHLH2, CCDC18, CCDC180, CCDC191, CCDC22, CCDC24, CCDC25, CCDC28A, CCDC34, CCDC43, CCDC47, CCDC51, CCDC57, CCDC59, CCDC6, CCDC61, CCDC66, CCDC68, CCDC69, CCDC70, CCDC78, CCDC82,
CCDC85B, CCDC86, CCDC88A, CCDC88C, CCDC9, CCDC90B, CCDC97, CCL5, CCNA2, CCNB1, CCNB1IP1, CCND2, CCND3, CCNDBP1, CCNE2, CCNI, CCNJ, CCNK, CCNL1, CCNL2, CCNO, CCNT1, CCNT2, CCRL2, CCSER2,
CCT2, CCT3, CCT4, CCT5, CCT6A, CCT6A2P, CCT6A3P, CCT6B, CCT7, CCT8, CCZ1, CCZ1B, CD164, CD226, CD274, CD2AP, CD2BP2, CD300C, CD320, CD33, CD37, CD46, CD47, CD55, CD63,
CD68, CD99P1, CDAN1, CDC123, CDC14A, CDC16, CDC20, CDC23, CDC26, CDC37, CDC37L1, CDC42BPB, CDC42EP1, CDC42EP2, CDC42SE1, CDC45, CDC50A, CDC6, CDC7, CDC73, CDCA4, CDCA5, CDCA7, CDCA7L, CDCA8,
CDCP1, CDH15, CDH24, CDK11A, CDK11B, CDK12, CDK2AP1, CDK4, CDK5R1, CDK5R2, CDK5RAP1, CDK5RAP2, CDK5RAP3, CDKAL1, CDKL3, CDKN1C, CDKN2C, CDKN2D, CDNF, CDR2, CDS1, CDT1, CDV3, CEBPA, CEBPB,
CEBPZ, CECR2, CELA2A, CELSR3, CEND1, CENPA, CENPE, CENPF, CENPH, CENPL, CENPM, CENPO, CENPP, CENPQ, CENPU, CENPW, CEP120, CEP164, CEP170, CEP170B, CEP19, CEP192, CEP290, CEP350, CEP43,
CEP44, CEP55, CEP57, CEP57L1, CEP63, CEP78, CEP83, CEP85, CEP85L, CEP95, CEP97, CERS5, CERS6, CES2, CES3, CETN1, CETN3, CFAP263, CFAP36, CFAP43, CFAP57, CFAP73, CFAP74, CFAP97, CFDP1,
CFL1P1, CFL2, CGB1, CGB2, CGGBP1, CGN, CGRRF1, CHAC1, CHAC2, CHAF1A, CHAF1B, CHCHD1, CHCHD10, CHCHD2, CHCHD3, CHCHD4, CHCHD5, CHCHD7, CHD1L, CHD6, CHD9, CHDH, CHEK2, CHERP, CHIC2,
CHMP2A, CHMP3, CHMP4B, CHMP6, CHN1, CHP1, CHPF2, CHPT1, CHRAC1, CHRNA5, CHST10, CHST11, CHST2, CHSY1, CHTF18, CHTF8, CHTOP, CIAO1, CIAO2A, CIAO2B, CIAPIN1, CIB2, CILK1, CILP, CIMAP1C,
CIPC, CIRBP, CIRSR, CISD1, CISD2, CISD3, CISH, CIT, CITED2, CKAP2L, CKAP5, CKLF, CKLF-CMTM1, CKS1B, CKS2, CLASP1, CLASP2, CLCC1, CLCN2, CLCN5, CLCN6, CLCN7, CLEC16A, CLEC2B, CLIC2,
CLIC4, CLIP1, CLK1, CLK2, CLMN, CLN3, CLN6, CLNS1A, CLP1, CLPB, CLPTM1L, CLPX, CLTC, CLU, CLUH, CLUHP3, CLYBL, CMC1, CMC4, CMPK2, CMTM4, CMTR1, CMTR2, CNBP, CNDP2,
CNEP1R1, CNN2, CNNM3, CNOT1, CNOT10, CNOT4, CNOT7, CNP, CNPY2, CNPY3, CNPY4, CNST, CNTROB, COA3, COA4, COA5, COA7, COA8, COASY, COG2, COG3, COG4, COG5, COG6, COG7,
COG8, COIL, COL15A1, COL6A2, COLGALT1, COMMD1, COMMD10, COMMD3, COMMD3-BMI1, COMMD4, COMMD5, COMMD6, COMMD9, COMT, COMTD1, COPA, COPB1, COPE, COPG1, COPG2, COPS4, COPS6, COPS7A, COPS9, COPZ1,
COQ10B, COQ2, COQ3, COQ4, COQ5, COQ8A, COQ9, CORO1B, CORO2A, COX10, COX16, COX17, COX18, COX20, COX4I1, COX5A, COX6A1, COX7A2L, COX7B, COX7C, COX8A, COXFA4, CPA6, CPAP, CPEB1,
CPEB3, CPLX1, CPLX3, CPNE1, CPNE7, CPOX, CPQ, CPS1, CPSF1, CPSF4, CPSF7, CPZ, CRACR2A, CRACR2B, CRAMP1, CRBN, CRCP, CREB3, CREB3L1, CREB3L4, CREBBP, CREBL2, CREG1, CRELD1, CREM,
CRIPT, CRK, CRKL, CRLF3, CRLS1, CRTC1, CRY1, CRYBB2P1, CRYZ, CRYZL1, CS, CSAD, CSAG1, CSDE1, CSE1L, CSF1, CSGALNACT2, CSKMT, CSNK1A1, CSNK1A1P1, CSNK1D, CSNK1E, CSNK1G3, CSNK2A1, CSPP1,
CSRP1, CSTB, CSTF1, CSTF2, CSTF2T, CSTF3, CT45A1, CT45A6, CTBP1, CTBS, CTC1, CTCF, CTCFL, CTDSPL2, CTHRC1, CTIF, CTNNB1, CTNNBL1, CTNS, CTPS1, CTSB, CTSC, CTSD, CTSZ, CTU1,
CTU2, CUL4A, CUL9, CUTA, CUX1, CWC15, CWC22, CWC25, CWF19L1, CWF19L2, CXCL2, CXXC1P1, CYB561A3, CYB561D1, CYB561D2, CYB5D1, CYB5D2, CYB5R4, CYB5R5, CYBA, CYBRD1, CYC1, CYCS, CYFIP2, CYP17A1,
CYP2S1, CYP3A5, CYP4V2, CYP51A1, CYRIB, CYTIP, CYTOR, DANCR, DAP, DAP3, DARS1, DARS2, DAZAP1, DBF4, DBI, DBNL, DBP, DBT, DCAF1, DCAF10, DCAF11, DCAF13, DCAF16, DCAF17, DCAF4,
DCAF4L2, DCAF7, DCAKD, DCBLD1, DCBLD2, DCDC1, DCK, DCLRE1B, DCLRE1C, DCP1A, DCP1B, DCTD, DCTN1, DCTN4, DCTN5, DCTN6, DCTPP1, DCUN1D4, DCXR, DDA1, DDB1, DDHD1, DDHD2, DDI2, DDIT3,
DDOST, DDTL, DDX1, DDX10, DDX11, DDX17, DDX18, DDX19A, DDX19B, DDX20, DDX21, DDX23, DDX27, DDX28, DDX31, DDX39A, DDX39B, DDX3X, DDX41, DDX42, DDX46, DDX47, DDX49, DDX5, DDX50,
DDX51, DDX52, DDX53, DDX54, DDX55, DDX56, DDX59, DDX6, DECR1, DECR2, DEDD, DEF6, DEF8, DENND1B, DENND4A, DENND5A, DENR, DEPDC1B, DEPDC4, DERL1, DERL2, DERL3, DESI1, DESI2, DFFA,
DFFB, DGAT1, DGAT2, DGCR2, DGCR6, DGCR6L, DGCR8, DGKD, DGUOK, DHCR24, DHCR7, DHDDS, DHDH, DHFR, DHODH, DHRS1, DHRS11, DHRS12, DHRS13, DHRS7, DHTKD1, DHX15, DHX29, DHX33, DHX34,
DHX35, DHX37, DHX40, DHX57, DHX58, DHX8, DHX9, DIAPH1, DIDO1, DIMT1, DIP2A, DIPK1B, DIS3, DIS3L2, DISP1, DISP2, DIXDC1, DKC1, DKKL1, DLAT, DLD, DLEU1, DLL4, DLST, DMAC2,
DMAC2L, DMAP1, DMTF1, DNA2, DNAAF10, DNAAF19, DNAAF2, DNAAF5, DNAH14, DNAH9, DNAI2, DNAJA1, DNAJA3, DNAJB1, DNAJB12, DNAJB2, DNAJB5, DNAJB9, DNAJC1, DNAJC10, DNAJC11, DNAJC12, DNAJC13, DNAJC14, DNAJC16,
DNAJC2, DNAJC21, DNAJC24, DNAJC25, DNAJC25-GNG10, DNAJC27, DNAJC27-AS1, DNAJC28, DNAJC30, DNAJC7, DNAJC8, DNAJC9, DNAL1, DNAL4, DNASE2, DNLZ, DNM1, DNM1L, DNMBP, DNMT3A, DNTTIP1, DNTTIP2, DOCK11, DOCK4, DOCK8,
DOHH, DOK2, DOK3, DOK4, DOLK, DOLPP1, DONSON, DOP1A, DOP1B, DPAGT1, DPH1, DPH2, DPH3, DPH5, DPH6, DPH7, DPM2, DPM3, DPP3, DPP7, DPP9, DPY19L1, DPY19L3, DPY19L4, DPY30,
DPYD, DR1, DRAM1, DRAM2, DRG1, DRG2, DROSHA, DSCC1, DSCR4, DSN1, DSTYK, DTL, DTNB, DTWD1, DTWD2, DTX3L, DTYMK, DUS2, DUS3L, DUS4L, DUSP1, DUSP11, DUSP12, DUSP14, DUSP18,
DUSP23, DUSP28, DUSP3, DUSP5, DUSP7, DUSP9, DVL3, DXO, DYM, DYNC1H1, DYNC1I1, DYNC1LI2, DYNC2I1, DYNC2I2, DYNLL1, DYNLL2, DYNLT2, DYNLT3, DYRK1B, DYSF, DZANK1, DZIP3, E2F1, E2F4, E2F5,
E2F6, E2F7, E2F8, E4F1, EAF1, EAF2, EARS2, EBAG9, EBLN3P, EBNA1BP2, EBPL, ECE2, ECHDC1, ECI1, ECM1, EDC3, EDEM2, EDEM3, EDF1, EEA1, EEF1A1, EEF1A2, EEF1AKMT2, EEF1AKMT3, EEF1B2,
EEF1D, EEF1E1, EEF1G, EEF2, EEF2K, EEFSEC, EFCAB6, EFHC1, EFHD2, EFR3B, EFTUD2, EGFL7, EHBP1L1, EHD1, EHD3, EHD4, EHHADH, EHMT1, EI24, EID2, EIF1, EIF1AD, EIF1AX, EIF2A, EIF2AK1,
EIF2AK2, EIF2B1, EIF2B3, EIF2B4, EIF2B5, EIF2D, EIF2S1, EIF2S2, EIF2S3, EIF3A, EIF3B, EIF3D, EIF3E, EIF3F, EIF3G, EIF3H, EIF3I, EIF3J, EIF3K, EIF3L, EIF3M, EIF4A1, EIF4A2, EIF4A3, EIF4B,
EIF4E, EIF4E2, EIF4EBP1, EIF4EBP3, EIF4G1, EIF4G2, EIF4G3, EIF4H, EIF5, EIF5A, EIF5A2, EIF5B, EIF6, EIPR1, ELAC2, ELAVL3, ELF1, ELF4, ELK1, ELK3, ELK4, ELMOD2, ELOA, ELOB, ELOC,
ELOF1, ELOVL3, ELOVL5, ELOVL6, ELOVL7, ELP1, ELP2, ELP3, ELP4, ELSPBP1, EMC1, EMC2, EMC3, EMC6, EMC8, EMC9, EMD, EME1, EME2, EMG1, EMID1, EML4, ENC1, ENDOD1, ENDOG,
ENGASE, ENKUR, ENO1, ENO1-AS1, ENO3, ENOPH1, ENOSF1, ENTPD3, ENTPD3-AS1, ENTPD4, ENTPD6, ENTPD8, ENTR1, ENTREP3, ENY2, EP300, EP400, EP400P1, EPB41, EPB41L4A-AS1, EPB42, EPC1, EPG5, EPHX2, EPM2A,
EPM2AIP1, EPN2, EPOR, EPRS1, ERAL1, ERAP1, ERBB2, ERBB3, ERCC1, ERCC3, ERCC5, ERCC6, ERCC6L, ERCC6L2-AS1, EREG, ERF, ERGIC3, ERH, ERI1, ERI3, ERICH1, ERLEC1, ERLIN1, ERLIN2, ERMN,
ERMP1, ERN1, ERO1A, ERP29, ERP44, ERRFI1, ERVK13-1, ESAM, ESCO1, ESCO2, ESD, ESF1, ESPL1, ESR2, ESRRA, ESS2, ESYT1, ESYT2, ETF1, ETFA, ETFB, ETFRF1, ETHE1, ETS2, ETV2,
ETV3, ETV5, EVC, EVL, EWSR1, EXD2, EXD3, EXO5, EXOC2, EXOC5, EXOC6B, EXOC8, EXOSC1, EXOSC2, EXOSC3, EXOSC4, EXOSC5, EXOSC6, EXOSC7, EXOSC8, EXOSC9, EXTL2, EYA3, EZH2, EZR,
F2R, F5, F8, FA2H, FADS1, FADS3, FAF1, FAF2, FAHD1, FAM110A, FAM114A1, FAM114A2, FAM117B, FAM120A, FAM120AOS, FAM120B, FAM124B, FAM133B, FAM13A, FAM161A, FAM161B, FAM162A, FAM168B, FAM171A2, FAM174A,
FAM181B, FAM185A, FAM199X, FAM204A, FAM20B, FAM234B, FAM24B, FAM3C, FAM43A, FAM50A, FAM53A, FAM53B, FAM53C, FAM76A, FAM78A, FAM86B1, FAM86C1P, FAM86EP, FAM86FP, FAM86HP, FAM89A, FAM89B, FAN1, FANCA, FANCB,
FANCC, FANCD2, FANCF, FANCG, FARS2, FARSA, FARSB, FASN, FASTK, FASTKD1, FASTKD3, FASTKD4, FASTKD5, FAU, FBF1, FBL, FBRSL1, FBXL13, FBXL15, FBXL17, FBXL19-AS1, FBXL2, FBXL3, FBXL4, FBXL5,
FBXL6, FBXL8, FBXL9P, FBXO15, FBXO2, FBXO21, FBXO22, FBXO24, FBXO25, FBXO28, FBXO30, FBXO31, FBXO32, FBXO34, FBXO38, FBXO4, FBXO42, FBXO45, FBXO46, FBXO5, FBXW2, FBXW5, FBXW8, FBXW9, FCF1,
FCHO2, FCHSD1, FDPS, FDX2, FDXACB1, FEM1A, FEN1, FERMT3, FEV, FGD2, FGF13, FGF14-IT1, FGF22, FGF9, FGFR1OP2, FGFR3, FGGY, FH, FHIP1A, FHIP2B, FHL3, FHOD1, FIBP, FICD, FIG4,
FIP1L1, FIS1, FITM2, FKBP14, FKBP15, FKBP3, FKBP4, FKBP5, FKBP7, FKBP9, FKBPL, FKTN, FLAD1, FLOT2, FLT3LG, FLVCR1, FLVCR1-DT, FLYWCH1, FN1, FN3K, FNBP4, FNDC3A, FNIP1, FNIP2, FNTA,
FOSL1, FOSL2, FOXA3, FOXK1, FOXM1, FOXN2, FOXP4, FOXRED1, FOXRED2, FPGS, FPGT, FPGT-TNNI3K, FRA10AC1, FRAT2, FRG1, FRMD6-AS1, FRS2, FSD1L, FSIP1, FTCDNL1, FTL, FTO, FTSJ1, FTSJ3, FUBP1,
FUCA2, FUNDC1, FUS, FUT1, FUT4, FXN, FXR1, FXR2, FXYD4, FYCO1, FYN, FYRD1, FZD3, FZD8, G0S2, G2E3, G3BP1, G3BP2, G6PC3, GABARAP, GABPA, GABPB1, GABPB1-IT1, GABPB2, GABRE,
GADD45B, GADD45GIP1, GAL, GALE, GALM, GALNS, GALNT10, GALNT11, GALNT12, GALNT18, GALNT6, GALNT7, GALT, GAMT, GAN, GANC, GAPDH, GAR1, GAREM2, GARS1, GART, GAS2L1, GAS5, GATAD1, GATAD2B,
GATB, GATC, GATD1, GBA1, GBA1LP, GBA2, GBE1, GBF1, GBGT1, GCAT, GCC1, GCDH, GCFC2, GCHFR, GCLC, GCLM, GCN1, GCSH, GDAP2, GDF15, GDI2, GEMIN2, GEMIN4, GEMIN5, GEMIN7,
GEMIN8, GEN1, GET1, GET3, GET4, GFM1, GFM2, GFPT1, GFUS, GGA1, GGA2, GGACT, GGCT, GGCX, GGH, GGT7, GHITM, GIN1, GINS1, GINS2, GINS3, GINS4, GIT2, GJC3, GK5,
GKAP1, GLB1, GLB1L3, GLCCI1, GLCE, GLE1, GLI4, GLIPR2, GLO1, GLOD4, GLRX2, GLRX3, GLRX5, GLS, GLT8D1, GLTP, GLYCTK, GLYR1, GMCL1, GMDS, GMEB2, GMFB, GMFG, GMNN, GMPPA,
GMPR, GMPR2, GNAI3, GNAL, GNAS, GNB1, GNB1L, GNB2, GNB4, GNB5, GNL2, GNL3, GNL3L, GNPAT, GNPDA1, GNPDA2, GNPNAT1, GNRHR2, GOLGA1, GOLGA2, GOLGA4, GOLGA5, GOLGA8A, GOLIM4, GOLM2,
GOLPH3, GOLT1B, GOPC, GOT2, GP1BB, GPAA1, GPALPP1, GPAM, GPAT4, GPATCH3, GPATCH4, GPATCH8, GPBP1, GPBP1L1, GPCPD1, GPD1, GPKOW, GPN3, GPR160, GPR176, GPR180, GPR3, GPR63, GPRASP3, GPRC5B,
GPRIN1, GPS1, GPS2, GPSM1, GPSM2, GPX4, GRAMD1C, GRAP2, GRB2, GRHL1, GRHPR, GRIK4, GRIPAP1, GRK4, GRK6, GRN, GRPEL1, GRPEL2, GRSF1, GRWD1, GSE1, GSN, GSPT2, GSR, GSTA4,
GSTM4, GSTP1, GSTZ1, GTF2A1, GTF2A2, GTF2B, GTF2E1, GTF2F2, GTF2H1, GTF2H2C, GTF2H2C_2, GTF2H3, GTF2I, GTF3A, GTF3C2, GTF3C4, GTF3C5, GTF3C6, GTPBP10, GTPBP3, GTPBP4, GTPBP8, GTSE1, GTSF1, GUF1,
GUK1, GUSB, GUSBP1, GUSBP4, GXYLT1, GXYLT2, GYPC, GYPE, GYS1, GZMM, H1-10, H1-10-AS1, H1-2, H1-3, H1-4, H2AC1, H2AC11, H2AC12, H2AC13, H2AC15, H2AC25, H2AC6, H2AC8, H2AX, H2AZ1,
H2AZ2, H2BC11, H2BC12, H2BC15, H2BC17, H2BC26, H2BC7, H2BC8, H2BC9, H3-3A, H3-3B, H3C1, H3C10, H3C12, H3C13, H3P6, H4C1, H4C14, H4C3, H4C4, H4C5, H4C8, H6PD, HABP4, HACD3,
HACE1, HACL1, HACL2, HADH, HAGH, HAGHL, HARS2, HAS3, HASPIN, HAUS2, HAUS3, HAUS4, HAUS5, HAUS8, HAX1, HBBP1, HBD, HBG2, HBP1, HBQ1, HBS1L, HCFC1, HCFC1R1, HCG11, HCG18,
HCG25, HDAC1, HDAC2, HDAC3, HDDC2, HDDC3, HDLBP, HEATR1, HEATR5A, HEATR5B, HEATR6, HECA, HECTD3, HELB, HELLS, HELQ, HEMK1, HEMK2, HEPH, HERC1, HERPUD1, HERPUD2, HES1, HES4, HES6,
HEXD, HGSNAT, HIBADH, HIBCH, HIF1AN, HIGD2A, HIGD2B, HILPDA, HINFP, HINT1, HINT2, HINT3, HIP1R, HIRA, HIRIP3, HJURP, HLA-E, HLCS, HLF, HLTF, HLX, HM13, HMBOX1, HMBS, HMG20A,
HMGA1, HMGB3, HMGCL, HMGCS1, HMGN1, HMGN3, HMGN4, HMGN5, HMGXB3, HMMR, HMOX2, HNRNPA0, HNRNPA1, HNRNPA1L2, HNRNPA1P10, HNRNPA2B1, HNRNPA3, HNRNPAB, HNRNPC, HNRNPD, HNRNPDL, HNRNPF, HNRNPH1, HNRNPH2, HNRNPH3,
HNRNPK, HNRNPL, HNRNPLL, HNRNPM, HNRNPR, HNRNPU, HNRNPUL1, HNRNPUL2, HNRNPUL2-BSCL2, HOMER3, HOXB4, HOXB7, HOXB9, HOXC9, HP1BP3, HPCAL1, HPD, HPS1, HPS4, HPS5, HPS6, HS2ST1, HS3ST3A1, HS3ST3B1, HSBP1,
HSCB, HSD17B7P2, HSD3B7, HSDL1, HSDL2, HSF1, HSF2, HSF2BP, HSP90AB1, HSP90B1, HSPA14, HSPA1L, HSPA4, HSPA5, HSPA8, HSPA9, HSPB1, HSPB9, HSPBAP1, HSPD1, HSPE1, HSPE1-MOB4, HSPH1, HTATIP2, HTATSF1,
HTRA2, HTT, HTT-AS, HYAL3, HYCC1, HYCC2, HYKK, HYOU1, IARS1, IARS2, IBA57, IBTK, ICAM1, ICAM4, ICAM5, ICE1, ICE2, ID1, ID2, IDE, IDH2, IDH3A, IDH3B, IDH3G, IDI1,
IDS, IDUA, IER2, IER3, IER5, IER5L, IFI16, IFI27, IFIT5, IFNAR1, IFRD2, IFT122, IFT140, IFT172, IFT20, IFT38, IFT46, IFT56, IFT70A, IFT80, IGF1, IGF2BP1, IGF2BP3, IGHMBP2, IGSF3,
IGSF9, IK, IKBIP, IKBKB, IKBKG, IKZF1, IKZF3, IKZF5, IL10RB, IL11RA, IL12A, IL20RB, IL2RG, IL4I1, ILF2, ILF3, ILK, IMMP2L, IMP3, IMP4, IMPA1, IMPACT, IMPDH2, INAFM1, INCENP,
INF2, ING1, ING2, ING3, ING4, ING5, INHBE, INKA1, INKA2, INO80, INO80B, INO80B-WBP1, INO80C, INPP4A, INPP5B, INPP5J, INPP5K, INSIG1, INTS1, INTS10, INTS11, INTS12, INTS4, INTS5, INTS6L,
INTS7, INTS8, INTS9, INVS, IP6K2, IPMK, IPO11, IPO13, IPO4, IPO7, IPO9, IPPK, IQCB1, IQCC, IQCH, IQGAP3, IQUB, IRAG1-AS1, IRAK1, IRAK1BP1, IRAK4, IREB2, IRF1, IRF2, IRF2BP2,
IRF7, IRF9, ISCA1, ISCU, ISG15, ISG20, ISG20L2, ISL2, ISOC2, IST1, ITFG2, ITGA5, ITGB3BP, ITGB5, ITM2A, ITM2C, ITPA, ITPKA, ITPR1, ITPR3, ITPRID2, IVNS1ABP, IWS1, IZUMO2, JADE1,
JADE3, JAG2, JAGN1, JAK2, JAKMIP1, JKAMP, JMJD4, JMJD6, JMJD7, JMJD7-PLA2G4B, JMY, JOSD2, JPX, JRKL, KANSL2, KARS1, KASH5, KAT2A, KAT2B, KAT5, KAT7, KAT8, KATNA1, KATNAL1, KBTBD2,
KBTBD4, KBTBD6, KBTBD7, KBTBD8, KCMF1, KCNH4, KCNJ11, KCNJ6, KCNK1, KCNK15, KCNK5, KCNN4, KCNS3, KCTD12, KCTD13, KCTD15, KCTD17, KCTD18, KCTD19, KCTD2, KCTD20, KCTD5, KCTD7, KDELR1, KDELR3,
KDM1A, KDM2B, KDM3A, KDM3B, KDM4C, KDM4D, KDM5A, KDM5C, KDM8, KEAP1, KEL, KGD4, KHDC4, KHDRBS1, KHDRBS3, KHK, KHSRP, KIAA0040, KIAA0319L, KIAA0513, KIAA0586, KIAA0753, KIAA1143, KIAA1191, KIAA1328,
KIAA1586, KIAA1958, KIDINS220, KIF11, KIF14, KIF15, KIF16B, KIF18B, KIF1C, KIF20A, KIF20B, KIF21B, KIF23, KIF24, KIF2A, KIF2C, KIF3A, KIF5A, KIF9, KLC4, KLF1, KLF10, KLF11, KLF16, KLF6,
KLHDC1, KLHDC10, KLHDC3, KLHDC4, KLHDC8B, KLHL11, KLHL12, KLHL17, KLHL18, KLHL2, KLHL20, KLHL21, KLHL22, KLHL23, KLHL25, KLHL26, KLHL32, KLHL36, KLHL42, KLHL6, KLHL7, KLK10, KLK13, KMT2E, KMT2E-AS1,
KNL1, KNTC1, KPNA2, KPNA3, KPNA4, KPNA5, KPNB1, KPTN, KRABD3, KRI1, KRIT1, KRR1, KRT8, KTI12, KXD1, KYAT1, L2HGDH, L3MBTL2, LACTB, LAGE3, LAMA5, LAMB1, LAMP1, LAMTOR1, LAMTOR2,
LAMTOR3, LAMTOR5, LANCL1, LANCL2, LAP3, LAPTM4A, LARP1B, LARP4, LARS1, LARS2, LAS1L, LASP1, LATS2, LCLAT1, LCMT2, LCORL, LCP2, LDAF1, LDB1, LDHA, LDHB, LDHD, LDLR, LDLRAD3, LEKR1,
LEMD2, LEMD3, LENEP, LENG8, LENG9, LEPROTL1, LETM1, LETM2, LETMD1, LGALS12, LGALS3BP, LGR4, LHPP, LHX2, LIAS, LIG1, LIG3, LIG4, LIMD1, LIMK2, LIMS1, LIN28B, LIN54, LIN7C, LIN9,
LINC00115, LINC00173, LINC00200, LINC00221, LINC00240, LINC00467, LINC00471, LINC00520, LINC00921, LINC01194, LINC01446, LIPC, LIPT1, LLGL2, LLPH, LMBRD2, LMLN, LMNB2, LMOD1, LMTK2, LNP1, LNPEP, LOH12CR2, LONP1, LONP2,
LONRF1, LPAR5, LPCAT4, LPXN, LRATD1, LRBA, LRCH3, LRCH4, LRG1, LRGUK, LRIF1, LRIG2, LRP8, LRPPRC, LRRC20, LRRC23, LRRC24, LRRC27, LRRC36, LRRC40, LRRC41, LRRC56, LRRC57, LRRC58, LRRC61,
LRRC8A, LRRC8B, LRRC8C, LRRC8D, LRRC8E, LRRCC1, LRRFIP2, LRSAM1, LRWD1, LSM1, LSM10, LSM11, LSM14A, LSM3, LSM4, LSM6, LSM7, LSR, LSS, LTBP1, LTV1, LUC7L, LUC7L2, LUC7L3, LXN,
LY75, LY75-CD302, LYAR, LYL1, LYPLA1, LYPLAL1, LYRM2, LYRM4, LYRM7, LYSMD3, LZTFL1, LZTR1, M6PR, MACC1, MACROD1, MAD2L1, MAD2L1BP, MADD, MAEA, MAF1, MAGEA1, MAGEA12, MAGEA2, MAGEC1, MAGEC2,
MAGEH1, MAGOHB, MAK16, MALAT1, MALT1, MAML1, MAN1A1, MAN1B1, MAN2B1, MAN2C1, MANBAL, MANEA, MANF, MANSC1, MAP1LC3B, MAP1LC3B2, MAP1S, MAP2K1, MAP2K2, MAP2K4, MAP2K5, MAP2K7, MAP3K20, MAP3K4, MAP3K8,
MAP4, MAP4K2, MAP4K3, MAP7D1, MAPDA, MAPK1, MAPK15, MAPK8IP1, MAPK8IP3, MAPKAP1, MAPKAPK3, MAPKAPK5, MAPT, MARCHF6, MARCHF7, MARCHF8, MARCKSL1, MARK2, MARS1, MARS2, MAST1, MAST3, MAST4, MAT2A, MATCAP1,
MATCAP2, MATR3, MAX, MBD2, MBD3, MBD4, MBIP, MBLAC2, MBNL2, MBOAT4, MBTD1, MBTPS1, MCAT, MCCC2, MCEE, MCFD2, MCM2, MCM3, MCM3AP-AS1, MCM4, MCM7, MCM8, MCMBP, MCOLN1, MCPH1,
MCRIP1, MCRIP2, MCRS1, MCTS1, MCU, MCUR1, MDC1, MDH2, MDM4, MDN1, MDP1, ME2, MEA1, MEAF6, MEAK7, MECR, MED1, MED10, MED11, MED15, MED16, MED17, MED18, MED19, MED20,
MED22, MED23, MED24, MED25, MED27, MED28, MED30, MED31, MED4, MED6, MED8, MED9, MEF2A, MEF2B, MEIS2, MELK, MELTF, MEMO1, MEPCE, MESD, MEST, METAP1, METAP1D, METAP2, METTL1,
METTL13, METTL16, METTL18, METTL21A, METTL23, METTL25B, METTL27, METTL2A, METTL2B, METTL3, METTL4, METTL5, METTL6, METTL8, METTL9, MEX3B, MFAP1, MFAP3, MFGE8, MFN2, MFSD11, MGA, MGAT2, MGAT4B, MGST3,
MIAT, MICAL2, MICAL3, MICALL1, MICALL2, MICOS10, MICU1, MICU2, MID1IP1, MIEF1, MIEF2, MIEN1, MIER3, MIF, MIF4GD, MIGA1, MIMS1, MIMS2, MINDY2, MINDY3, MIPEP, MIR1181, MIR1204, MIR1207, MIR1208,
MIR1227, MIR1236, MIR1281, MIR1292, MIR1306, MIR1307, MIR1538, MIR1539, MIR155, MIR17, MIR17HG, MIR18A, MIR1908, MIR1915, MIR193B, MIR19A, MIR19B1, MIR20A, MIR212, MIR3143, MIR3175, MIR3178, MIR3180-4, MIR3188, MIR3190,
MIR3191, MIR3193, MIR320A, MIR3618, MIR3651, MIR3652, MIR3655, MIR3684, MIR3912, MIR3913-1, MIR3913-2, MIR3917, MIR3918, MIR3928, MIR3939, MIR423, MIR4426, MIR4435-1, MIR4435-2, MIR4442, MIR4449, MIR4453, MIR4470, MIR4492, MIR4505,
MIR4515, MIR4519, MIR4521, MIR4522, MIR4645, MIR4651, MIR4664, MIR4665, MIR4690, MIR4706, MIR4707, MIR4716, MIR4721, MIR4734, MIR4736, MIR4738, MIR4741, MIR4750, MIR4754, MIR4767, MIR4784, MIR611, MIR632, MIR636, MIR658,
MIR718, MIR760, MIR762, MIR92A1, MIR933, MIRLET7BHG, MIRLET7I, MIS18A, MITF, MIX23, MKKS, MKLN1, MKNK2, MKRN2, MLF2, MLH1, MLLT1, MLLT11, MLST8, MLX, MLXIP, MLXIPL, MLYCD, MMAA, MMAB,
MMACHC, MMD, MMP11, MMS22L, MMUT, MNAT1, MND1, MNS1, MNT, MOAP1, MOB1A, MOB3A, MOCOS, MOCS1, MOCS2, MOCS3, MOGS, MOK, MON1A, MORC1, MORF4L2, MORN2, MOSPD2, MPDU1, MPHOSPH10,
MPHOSPH6, MPI, MPP1, MPP3, MPPE1, MPV17, MPV17L2, MPZL1, MRAP2, MRE11, MREG, MRFAP1, MRFAP1L1, MRI1, MRM1, MRM2, MRM3, MRPL1, MRPL11, MRPL12, MRPL13, MRPL15, MRPL17, MRPL18, MRPL19,
MRPL2, MRPL20, MRPL21, MRPL22, MRPL24, MRPL27, MRPL3, MRPL32, MRPL33, MRPL34, MRPL37, MRPL39, MRPL4, MRPL40, MRPL42, MRPL43, MRPL44, MRPL45, MRPL45P2, MRPL46, MRPL48, MRPL49, MRPL50, MRPL52, MRPL55,
MRPL57, MRPL58, MRPL9, MRPS10, MRPS11, MRPS12, MRPS14, MRPS15, MRPS16, MRPS17, MRPS18A, MRPS21, MRPS23, MRPS25, MRPS26, MRPS27, MRPS28, MRPS31, MRPS33, MRPS34, MRPS35, MRPS7, MRPS9, MRRF, MRTO4,
MSANTD4, MSH2, MSH4, MSH6, MSL2, MSMO1, MSRB2, MSTO1, MSTO2P, MT1DP, MT1X, MT2A, MTBP, MTCH1, MTCH2, MTCP1, MTDH, MTERF3, MTERF4, MTF1, MTF2, MTFR1L, MTFR2, MTG2, MTHFD1,
MTHFD1L, MTHFD2, MTHFD2L, MTHFR, MTHFS, MTHFSD, MTIF2, MTIF3, MTMR1, MTMR10, MTMR12, MTMR6, MTMR8, MTMR9, MTO1, MTPAP, MTR, MTREX, MTRF1, MTRF1L, MTRR, MTX1, MTX2, MTX3, MUTYH,
MVB12A, MVD, MVK, MX1, MXD3, MXD4, MXI1, MXRA8, MYBBP1A, MYCBP, MYCBP2, MYL12A, MYL12B, MYL6, MYL6B, MYL9, MYLK-AS1, MYNN, MYO18A, MYO19, MYO1D, MYSM1, MZT1, MZT2A, MZT2B,
N4BP2, N4BP2L2, N4BP3, NAA10, NAA11, NAA15, NAA25, NAA30, NAA35, NAA38, NAA50, NAA80, NABP1, NABP2, NACA, NACC1, NACC2, NADK, NADK2, NADSYN1, NAE1, NAF1, NAGLU, NAGPA, NAMPT,
NANP, NANS, NAP1L4, NAP1L5, NAPA, NAPB, NAPEPLD, NARF, NARS1, NARS2, NAT10, NAT14, NAT8B, NAT9, NAXE, NBAS, NBEAL2, NBPF3, NBR2, NCAM1, NCAPD2, NCAPD3, NCAPG, NCAPG2, NCAPH,
NCAPH2, NCBP1, NCBP2, NCDN, NCK1, NCKAP1L, NCKIPSD, NCLN, NCOA3, NCOA4, NCOA5, NCOA6, NCOA7, NCSTN, NDC1, NDC80, NDEL1, NDOR1, NDST2, NDUFA1, NDUFA10, NDUFA11, NDUFA13, NDUFA2, NDUFA3
